Pathway: IFN-gamma
Species: Rattus norvegicus
Database: Institute of Bioinformatics, Enrichment Map gene sets
Note: members projected from human orthologs

Genes (26):
- Akt1 (AKT serine/threonine kinase 1)
- Cbl (Cbl proto-oncogene)
- Cebpb (CCAAT/enhancer binding protein beta)
- Crk (CRK proto-oncogene, adaptor protein)
- Crkl (CRK like proto-oncogene, adaptor protein)
- Egfr (epidermal growth factor receptor)
- Ifngr1 (interferon gamma receptor 1)
- Irf1 (interferon regulatory factor 1)
- Irf2 (interferon regulatory factor 2)
- Irf8 (interferon regulatory factor 8)
- Jak1 (Janus kinase 1)
- Jak2 (Janus kinase 2)
- Mapk1 (mitogen activated protein kinase 1)
- Mapk11 (mitogen-activated protein kinase 11)
- Mapk14 (mitogen activated protein kinase 14)
- Mapk3 (mitogen activated protein kinase 3)
- Mapk8 (mitogen-activated protein kinase 8)
- Pla2g4a (phospholipase A2 group 4A)
- Plcg2 (phospholipase C, gamma 2)
- Prkcq (protein kinase C, theta)
- Raf1 (Raf-1 proto-oncogene, serine/threonine kinase)
- Spi1 (Spi-1 proto-oncogene)
- Stat1 (signal transducer and activator of transcription 1)
- Stat3 (signal transducer and activator of transcription 3)
- Stat5a (signal transducer and activator of transcription 5A)
- Stat6 (signal transducer and activator of transcription 6)
